negative regulation of locomotion involved in locomotory behavior
Mus musculus, Gene Ontology annotations

Any process that decreases the frequency, rate, or extent of the self-propelled movement of a cell or organism from one location to another in a behavioral context; the aspect of locomotory behavior having to do with movement.

Identifier: GO:0090327
Parent terms: is a negative regulation of locomotion; is a negative regulation of behavior; is a regulation of locomotion involved in locomotory behavior
Regulates: negatively regulates locomotion involved in locomotory behavior
Aspect: biological process
Evidence codes: IEA electronic annotation; IMP mutant phenotype; ISO sequence orthology

Genes annotated directly (4):
- Mecp2 (methyl CpG binding protein 2): involved in, ISO
- Dbn1 (drebrin 1): involved in, ISO
- Ghsr (growth hormone secretagogue receptor): involved in, ISO; IEA
- Arrdc3 (arrestin domain containing 3): acts upstream of or within, IMP PMID:21982743
